microRNA set: GO0034105 positive regulation of tissue remodeling
Species: Homo sapiens
Database: miEAA, miRWalk GO mature

microRNAs (5):
- hsa-miR-192-5p
- hsa-miR-346
- hsa-miR-181c-5p
- hsa-miR-215-5p
- hsa-miR-484
